# CEP85

Organism: Homo sapiens
Source: Harmonizome dataset Pathway Commons Protein-Protein Interactions
Set type: interacting protein
Association: protein-protein associations from low-throughput or high-throughput protein-protein interaction data
Measurement: association by data aggregation

centrosomal protein 85kDa. This gene encodes a protein that belongs to the centrosome-associated family of proteins. The centrosome is a subcellular organelle in the animal cell that functions as a microtubule organizing center and is involved in cell-cycle progression. Alternate splicing results in multiple transcript variants. [provided by RefSeq, Jul 2013] (NCBI Entrez Gene Database, 64793)

Genes (119):
CCDC88C PLEKHA5 KIAA1549 SAV1 GRIP1 RBM15 MAGI1 AMER1 CCDC85C SIPA1L2 ANAPC5 PARD3 PLEKHA7 SIPA1L1 TRIM27 KIAA1671 TJP1 UNK GLMN TRIM37 BAG2 PHLDB2 TUBGCP2 MOB1A SNTB1
ERC1 STK3 KIFBP AMOT KIF7 NYNRIN NOTCH1 CSPP1 TANC2 MIA3 STK4 PATJ PLEKHA1 TP53BP2 TNRC6B OFD1 CCP110 PIBF1 BAG5 ALMS1 STXBP4 MPHOSPH9 LIN7C USP54 KIRREL1
PDZD11 NIN NUP160 PAK4 PALS1 EIF4ENIF1 KIAA0753 PKP4 NCKAP5L TBKBP1 CEP192 TJP2 SNTB2 ENTR1 ANAPC1 CPVL CPEB4 HELZ LIMD1 SIPA1L3 GIGYF1 CEP89 NOTCH2 PLEKHG1 CNTROB
TNRC6A PPP1R13B CEP72 APC LZTS2 CTNNB1 PCM1 IGF2BP2 NME7 UTRN PTPN13 PTPN14 RADIL ALG13 PPFIA1 UBC CCDC138 CEP295 RASAL2 MPDZ SORBS1 CCDC77 TCHP JCAD NRF1
CGN SSX2IP HDAC6 FUBP3 ECPAS HNF4A CPAP SEC16A TERF1 MIPOL1 PPFIBP1 LATS2 SPICE1 AMOTL2 NINL CYLD AMOTL1 TBK1 PUM1

Link: http://www.ncbi.nlm.nih.gov/gene/64793
